COMPARTMENTS Curated 2025
Organism: Homo sapiens
Source: Enrichr
Each entry lists proteins located in a subcellular compartment.

RBFOX1, EIF4A1, TIA1, DHX9, HSF1, SUMO1, SYMPK, PKP1 (NUCLEAR STRESS GRANULE)
BPTF, SMARCA1, RBBP4, RBBP7, HMGXB4, SMARCA5 (NURF COMPLEX)
ORC6, SLC25A2, ORC5, ORC4, ORC3, LRWD1, SLC25A15 (ORIGIN RECOGNITION COMPLEX)
GRPEL2, GRPEL1, PAM16, DNAJC15, DNAJC19 (PAM COMPLEX, TIM23 ASSOCIATED IMPORT MOTOR)
PARD6A, PRKCZ, PARD6B, PRKCI, PARD3, PARD6G (PAR POLARITY COMPLEX)
CNTNAP1, KCNA1, EPB41L3, NCMAP, ERMN, SIRT2 (PARANODE REGION OF AXON)
GNLY, HGS, MPO, LTF, PGLYRP1 (PHAGOCYTIC VESICLE LUMEN)
NCF2, NCF4, MPEG1, PLA2G5, ADAM8, NCF1 (PHAGOLYSOSOME)
BECN1, UVRAG, VAC14, BECN2, PIK3R4, PIK3C3, ATG14 (PHOSPHATIDYLINOSITOL 3-KINASE COMPLEX, CLASS III)
PHKG2, PHKG1, PHKA2, PHKA1, PHKB (PHOSPHORYLASE KINASE COMPLEX)
SNRPD3, CLNS1A, SNRPD2, SNRPF, SNRPE (PICLN-SM PROTEIN COMPLEX)
CARMIL1, CARMIL2, MMP14, ANKFY1, APPL1, APPL2 (PINOSOME)
TDRKH, PIWIL4, DDX4, MAEL, TDRD9 (PIP-BODY)
CHGA, LHB, CGB8, FSHB, CGB5, CGB3 (PITUITARY GONADOTROPIN COMPLEX)
ABCC4, SELENOP, CD63, LAMP2, RAB27B, ITPR1 (PLATELET DENSE GRANULE MEMBRANE)
TUBGCP3, CUL3, KLHL22, TUBG1, KLHL21 (POLAR MICROTUBULE)
ACTN4, POTEF, MYH10, KPTN, MYO9B (POSTSYNAPTIC ACTIN CYTOSKELETON)
ACTN4, NEFL, NEFM, POTEF, INA, MYH10, KPTN, MYO9B (POSTSYNAPTIC CYTOSKELETON)
PRKCG, PDZD2, GNAQ, PLCB3, SLC6A4 (POSTSYNAPTIC CYTOSOL)
PICK1, AKAP5, RAB5A, ZDHHC2, RAB11A, RAB4A, GRIPAP1, STX12 (POSTSYNAPTIC ENDOSOME)
AKAP5, ZDHHC2, RAB11A, RAB4A, GRIPAP1, STX12 (POSTSYNAPTIC RECYCLING ENDOSOME)
NOP58, NUFIP1, ZNHIT3, PIH1D1, ZNHIT6, TAF9, NOP56 (PRE-SNORNP COMPLEX)
VBP1, PFDN1, PFDN2, PFDN4, PFDN5, PFDN6 (PREFOLDIN COMPLEX)
PLK4, CPAP, STIL, SASS6, CEP152, CEP192 (PROCENTRIOLE REPLICATION COMPLEX)
SERPINE1, CARD16, PLAU, CASP1, PLAT, KLK8, SERPINA5, SERPINB6 (PROTEASE INHIBITOR COMPLEX)
PSMA6, PSMA7, PSMA4, PSMA5, PSMA2, PSMA3, PSMA1, PSMA8 (PROTEASOME CORE COMPLEX, ALPHA-SUBUNIT COMPLEX)
PSMD11, PSMD13, PSMD12, PSMD8, PSMD14, ADRM1, PSMD3 (PROTEASOME REGULATORY PARTICLE, LID SUBCOMPLEX)
PPP4C, PPP4R1, PPP4R2, PPP4R3B, PPP4R3C, PPP4R3A (PROTEIN PHOSPHATASE 4 COMPLEX)
SPTLC1, SPTLC2, SPTLC3, ORMDL3, ORMDL1, SPTSSA, ORMDL2, SPTSSB (PROTEIN-CYSTEINE S-PALMITOYLTRANSFERASE COMPLEX)
ATP5F1A, ATP5F1B, ATP5F1C, ATP5F1D, ATP5F1E (PROTON-TRANSPORTING ATP SYNTHASE COMPLEX, CATALYTIC CORE F(1))
ATP6V0C, ATP6V0B, ATP6V0D1, ATP6V0E2, ATP6AP2, RNASEK, ATP6V0A1 (PROTON-TRANSPORTING V-TYPE ATPASE, V0 DOMAIN)
PPP1CC, TOX4, PPP1R12A, WDR82, PPP1R10, PPP1CA, PPP1CB (PTW/PP1 PHOSPHATASE COMPLEX)
UTP18, UTP6, WDR3, LOC102724159, PWP2, WDR36 (PWP2P-CONTAINING SUBCOMPLEX OF 90S PRERIBOSOME)
LDHD, PDHA2, PDHA1, PDHX, PDHB, DLAT, PDK2 (PYRUVATE DEHYDROGENASE COMPLEX)
RUVBL1, PIH1D2, PIH1D1, RUVBL2, RPAP3 (R2TP COMPLEX)
RSPH4A, RSPH3, RSPH9, RSPH6A, RSPH1 (RADIAL SPOKE HEAD)
LAMTOR1, LAMTOR3, LAMTOR2, LAMTOR5, LAMTOR4 (RAGULATOR COMPLEX)
POP7, NLRP2B, RPP40, POP5, RPP30, PYDC1, RPP25, RPP25L (RIBONUCLEASE MRP COMPLEX)
CASP8, CASP10, CFLAR, FADD, RIPK1, TICAM1 (RIPOPTOSOME)
AGO4, DHX9, AGO2, AGO3, DICER1, AGO1, PRKRA, TARBP2 (RISC-LOADING COMPLEX)
